# PMC4768650 F2

Organism: Homo sapiens
Source: Enrichr library PFOCR Pathways 2023
Set type: genes read from a pathway figure of a published paper
Resource: https://pfocr.wikipathways.org/

Genes (25):
- C5 (complement C5)
- CCL11 (C-C motif chemokine ligand 11)
- CCL12
- CCL13 (C-C motif chemokine ligand 13)
- CCL17 (C-C motif chemokine ligand 17)
- CCL2 (C-C motif chemokine ligand 2)
- CCL23 (C-C motif chemokine ligand 23)
- CCL3 (C-C motif chemokine ligand 3)
- CXCL1 (C-X-C motif chemokine ligand 1)
- CXCL10 (C-X-C motif chemokine ligand 10)
- CXCL11 (C-X-C motif chemokine ligand 11)
- CXCL5 (C-X-C motif chemokine ligand 5)
- CXCL8 (C-X-C motif chemokine ligand 8)
- CXCL9 (C-X-C motif chemokine ligand 9)
- EPX (eosinophil peroxidase)
- IFNG (interferon gamma)
- IL25 (interleukin 25)
- MBP (myelin basic protein)
- NGF (nerve growth factor)
- PDGFB (platelet derived growth factor subunit B)
- TCN1 (transcobalamin 1)
- TF (transferrin)
- TGFA (transforming growth factor alpha)
- TRF
- VEGFB (vascular endothelial growth factor B)

Study: PMC4768650
